Sodium/hydrogen exchanger 3 (SLC9A3)
Therapeutic Target Database, successful target

Gene: SLC9A3
Synonyms: SLC9A3; Na(+)/H(+) exchanger 3; NHE-3
Class: Monovalent cation:proton antiporter
Function: Involved in pH regulation to eliminate acids generated by active metabolism or to counter adverse environmental conditions. Major proton extruding system driven by the inward sodium ion chemical gradient. Plays an important role in signal transduction.

Drugs by highest clinical status
Approved: Tenapanor (modulator)
Phase 2: AVE-0657 (inhibitor); AZD1772//RDX5791 (modulator)
Discontinued in Phase 2: CARIPORIDE (inhibitor); ENIPORIDE (inhibitor)
Terminated: HOE-694 (inhibitor)
Investigative: N-(3-Methanesulfonyl-4-methyl-benzoyl)-guanidine (inhibitor); N-(4-Chloro-3-methanesulfonyl-benzoyl)-guanidine (inhibitor); N-(4-Cyano-3-methanesulfonyl-benzoyl)-guanidine (inhibitor); N-(4-Bromo-3-methanesulfonyl-benzoyl)-guanidine (inhibitor); N-(3-Methanesulfonyl-4-methoxy-benzoyl)-guanidine (inhibitor); N-(5-Methanesulfonyl-2-methyl-benzoyl)-guanidine (inhibitor)
